Organism: Homo sapiens
Source: miEAA, HMDD precursor

microRNAs (111):
- hsa-let-7a-5p
- hsa-let-7c
- hsa-let-7d
- hsa-let-7f-5p
- hsa-let-7g
- hsa-mir-100
- hsa-mir-10b
- hsa-mir-1246
- hsa-mir-125a
- hsa-mir-125b-2
- hsa-mir-126
- hsa-mir-1275
- hsa-mir-129-1
- hsa-mir-129-2
- hsa-mir-1297
- hsa-mir-133b
- hsa-mir-135b
- hsa-mir-137
- hsa-mir-139
- hsa-mir-140
- hsa-mir-142
- hsa-mir-143
- hsa-mir-144
- hsa-mir-145
- hsa-mir-146a
- hsa-mir-146b
- hsa-mir-149
- hsa-mir-155
- hsa-mir-17
- hsa-mir-181a-1
- hsa-mir-181a-2
- hsa-mir-181b-1
- hsa-mir-181b-2
- hsa-mir-181c
- hsa-mir-181d
- hsa-mir-182
- hsa-mir-183
- hsa-mir-184
- hsa-mir-186
- hsa-mir-191
- hsa-mir-197
- hsa-mir-19a
- hsa-mir-200a
- hsa-mir-200b
- hsa-mir-200c
- hsa-mir-203a
- hsa-mir-204
- hsa-mir-205
- hsa-mir-206
- hsa-mir-20a
- hsa-mir-21
- hsa-mir-210
- hsa-mir-211
- hsa-mir-212
- hsa-mir-214
- hsa-mir-216a
- hsa-mir-218-1
- hsa-mir-218-2
- hsa-mir-22
- hsa-mir-221
- hsa-mir-222
- hsa-mir-223
- hsa-mir-224
- hsa-mir-23a
- hsa-mir-23b
- hsa-mir-25
- hsa-mir-27a
- hsa-mir-27b
- hsa-mir-296
- hsa-mir-29a
- hsa-mir-29c
- hsa-mir-30a
- hsa-mir-30b
- hsa-mir-31
- hsa-mir-32
- hsa-mir-338
- hsa-mir-340
- hsa-mir-34a
- hsa-mir-3651
- hsa-mir-372
- hsa-mir-373
- hsa-mir-375
- hsa-mir-377
- hsa-mir-378a
- hsa-mir-429
- hsa-mir-433
- hsa-mir-448
- hsa-mir-450b
- hsa-mir-455
- hsa-mir-489
- hsa-mir-491
- hsa-mir-494
- hsa-mir-495
- hsa-mir-499a
- hsa-mir-499b
- hsa-mir-503
- hsa-mir-504
- hsa-mir-515-1
- hsa-mir-515-2
- hsa-mir-520h
- hsa-mir-542
- hsa-mir-596
- hsa-mir-655
- hsa-mir-769
- hsa-mir-9-1
- hsa-mir-9-3
- hsa-mir-92a-1
- hsa-mir-92a-2
- hsa-mir-92b
- hsa-mir-99a
- hsa-mir-99b

microRNA set: Squamous Cell Carcinoma, Oral
